Organism: Homo sapiens
Source: miEAA, GO Annotations indirect mature

microRNAs (70):
hsa-let-7a-5p, hsa-let-7b-5p, hsa-let-7c-5p, hsa-let-7d-5p, hsa-let-7e-5p, hsa-let-7f-5p, hsa-let-7g-5p, hsa-let-7i-5p, hsa-miR-1253, hsa-miR-1273h-5p, hsa-miR-1303, hsa-miR-1305, hsa-miR-148a-3p, hsa-miR-148b-3p, hsa-miR-149-3p, hsa-miR-152-3p, hsa-miR-24-3p, hsa-miR-26b-5p, hsa-miR-29b-2-5p, hsa-miR-302c-3p, hsa-miR-30a-3p, hsa-miR-30b-3p, hsa-miR-30c-1-3p, hsa-miR-30c-2-3p, hsa-miR-30d-3p,
hsa-miR-30e-3p, hsa-miR-3140-3p, hsa-miR-335-3p, hsa-miR-3614-5p, hsa-miR-3689a-3p, hsa-miR-3689b-3p, hsa-miR-3689c, hsa-miR-377-5p, hsa-miR-383-3p, hsa-miR-3927-3p, hsa-miR-4276, hsa-miR-4284, hsa-miR-4458, hsa-miR-4500, hsa-miR-4502, hsa-miR-4517, hsa-miR-4537, hsa-miR-4650-3p, hsa-miR-4728-5p, hsa-miR-4746-3p, hsa-miR-4768-5p, hsa-miR-4777-3p, hsa-miR-4999-3p, hsa-miR-520f-3p, hsa-miR-5693,
hsa-miR-6086, hsa-miR-6499-3p, hsa-miR-6770-5p, hsa-miR-6779-5p, hsa-miR-6780a-5p, hsa-miR-6785-5p, hsa-miR-6788-5p, hsa-miR-6799-5p, hsa-miR-6809-3p, hsa-miR-6831-5p, hsa-miR-6833-3p, hsa-miR-6866-5p, hsa-miR-6883-5p, hsa-miR-7-5p, hsa-miR-7106-5p, hsa-miR-7977, hsa-miR-877-5p, hsa-miR-887-5p, hsa-miR-9-5p, hsa-miR-98-5p

microRNA set: carbohydrate mediated signaling (GO:0009756)
